Organism: Homo sapiens
Source: DGIdb

Targets (41):
- TET2 (tet methylcytosine dioxygenase 2): JAX-CKB
- PIK3CA (phosphatidylinositol-4,5-bisphosphate 3-kinase catalytic subunit alpha): JAX-CKB
- ERBB2 (erb-b2 receptor tyrosine kinase 2): FDA, PharmGKB
- CHEK1 (checkpoint kinase 1): CIViC
- ATM (ATM serine/threonine kinase): CGI, CIViC, ClearityFoundationBiomarkers, JAX-CKB, OncoKB
- PARP1 (poly(ADP-ribose) polymerase 1): inhibitor, other/unknown; CIViC, ChEMBL, ClearityFoundationClinicalTrial, DTC, GuideToPharmacology, MyCancerGenome, MyCancerGenomeClinicalTrial, TALC, TTD
- IDH2 (isocitrate dehydrogenase (NADP(+)) 2): CIViC, JAX-CKB
- ESR2 (estrogen receptor 2): PharmGKB
- PALB2 (partner and localizer of BRCA2): CIViC
- BAP1 (BRCA1 associated deubiquitinase 1): CIViC
- BARD1 (BRCA1 associated RING domain 1): CIViC
- ESR1 (estrogen receptor 1): FDA, PharmGKB
- PGR (progesterone receptor): FDA, PharmGKB
- JAK2 (Janus kinase 2): JAX-CKB
- FLT3 (fms related receptor tyrosine kinase 3): JAX-CKB
- IDH1 (isocitrate dehydrogenase (NADP(+)) 1): CIViC, JAX-CKB
- ATR (ATR checkpoint kinase): CGI, ClearityFoundationBiomarkers
- KDM6A (lysine demethylase 6A): CIViC
- CDK12 (cyclin dependent kinase 12): CIViC, JAX-CKB
- NRAS (NRAS proto-oncogene, GTPase): JAX-CKB
- BRCA1 (BRCA1 DNA repair associated): CGI, CIViC, ClearityFoundationBiomarkers, OncoKB, PharmGKB
- TP53 (tumor protein p53): JAX-CKB
- MYC (MYC proto-oncogene, bHLH transcription factor): CIViC
- PPP2R2A (protein phosphatase 2 regulatory subunit Balpha): PharmGKB
- STK11 (serine/threonine kinase 11): JAX-CKB
- CHEK2 (checkpoint kinase 2): CGI, CIViC
- MYCN (MYCN proto-oncogene, bHLH transcription factor): CIViC
- RAD54L (RAD54 like): CIViC
- VHL (von Hippel-Lindau tumor suppressor): JAX-CKB
- SF3B1 (splicing factor 3b subunit 1): CIViC
- PTEN (phosphatase and tensin homolog): JAX-CKB
- MSH3 (mutS homolog 3): JAX-CKB
- BRCA2 (BRCA2 DNA repair associated): CGI, CIViC, ClearityFoundationBiomarkers, OncoKB, PharmGKB
- DNMT3A (DNA methyltransferase 3 alpha): JAX-CKB
- ARID1A (AT-rich interaction domain 1A): JAX-CKB
- PARP2 (poly(ADP-ribose) polymerase 2): inhibitor, other/unknown; ChEMBL, ClearityFoundationClinicalTrial, GuideToPharmacology, MyCancerGenome, MyCancerGenomeClinicalTrial
- PARP3 (poly(ADP-ribose) polymerase family member 3): inhibitor; ChEMBL, GuideToPharmacology
- FANCA (FA complementation group A): CGI
- HDAC2 (histone deacetylase 2): CGI
- BRAF (B-Raf proto-oncogene, serine/threonine kinase): JAX-CKB
- ATRX (ATRX chromatin remodeler): CIViC

Compound: OLAPARIB
